Organism: Homo sapiens
Source: Enrichr library Rummagene kinases
Set type: gene sets mined from supplementary tables of open-access papers
Resource: https://rummagene.com/

Genes (10):
ATM, CSF1R, ERBB4, FGFR2, GNAS, IDH1, KDR, NRAS, PTPN11, SMARCB1

Gene set: PMC6085686-12920 2018 383 MOESM1 ESM.docx-1-ABL1 ABL1
Study: PMC6085686
